GO term: post-transcriptional gene silencing
Species: Arabidopsis thaliana
Database: Gene Ontology annotations
Description: The inactivation of gene expression that occurs after transcription.
Identifier: GO:0016441
Synonyms: posttranscriptional gene silencing; PTGS
Parent terms: is a post-transcriptional regulation of gene expression; is a negative regulation of gene expression
Child terms with annotated genes: regulatory ncRNA-mediated post-transcriptional gene silencing (39)
Aspect: biological process
Evidence codes: IEP expression pattern; IMP mutant phenotype; TAS traceable author statement

Genes annotated directly (12):
- HOG1 (S-adenosyl-L-homocysteine hydrolase): acts upstream of or within, IMP PMID:9611181
- DCP2 (decapping 2): acts upstream of or within, IMP PMID:22639932
- CSTF64 (cleavage stimulating factor 64): involved in, IMP PMID:19965720
- AT3G46960 (RNA helicase, ATP-dependent, SK12/DOB1 protein): acts upstream of or within, IMP PMID:27208312
- AGO1 (Stabilizer of iron transporter SufD / Polynucleotidyl transferase): acts upstream of or within, IEP PMID:11910010
- VIP3 (Transducin/WD40 repeat-like superfamily protein): acts upstream of or within, IMP PMID:27208312
- CSTF77 (Tetratricopeptide repeat (TPR)-like superfamily protein): involved in, IMP PMID:19965720
- NAC052 (NAC domain containing protein 52): acts upstream of or within, IMP PMID:28207953; IMP PMID:9761800
- EMB25 (DEAD/DEAH box helicase): acts upstream of or within, IMP PMID:17601829
- AT1G76630 (Tetratricopeptide repeat (TPR)-like superfamily protein): acts upstream of or within, IMP PMID:27208312
- RDR6 (RNA-dependent RNA polymerase 6): acts upstream of or within, TAS PMID:10850496
- HDA6 (histone deacetylase 6): acts upstream of or within, IMP PMID:12486004

Further genes annotated to more specific terms (37):
ABH1, AGO2, AGO5, AGO7, AT3G03870, AT3G07590, AT3G15140, AT4G02840, AT4G10080, AT4G13530, AT5G18130, CBP20, CPSF100, CSD1, CSD2, DCL1, DCL2, DCL3, DCL4, DRB4, EMB3011, ESP1, ESP3, ESP4, HEN1,
HWS, HYL1, NRPD1A, NRPD1B, NRPD2A, PXMT1, RDR2, RH20, RTL1, SDE3, SGS3, SUO
